# ZNF516 (zinc finger protein 516)

Organism: Homo sapiens
Source: ChEA3 tissue library, skin
Content: genes co-expressed with the factor in samples of this tissue

Co-expressed genes (300):
RPL19P18, MED28P4, MTND5P28, ACTG1P18, PYHIN5P, SOCS5P4, RXFP1, PGAM1P9, RPL36P18, RSPO2, RPL7AP12, AC007256.5, AKIRIN1P2, ZNF558, SH3GL1P2, RPS2P39, DUTP6, RP11-373E16.1, H2BC19P, EEPD1, RP11-264F23.1, ZNF846, AP000349.1, AP000349.2, ZNF518B,
RPL37P3, RP4-728D4.3, CTD-3236F5.1, STAT2, BMS1P4, GTF2IRD1, RPL17P45, TSC1, RPS26P8, CTD-2012J19.1, PARP14, USP3, SAT1, SYS1-DBNDD2, ATXN1, MIDEAS, SIGLEC11, SSBP2, EEF1A1P28, YPEL5P3, RPS26P47, FAM13A, FCSK, CNGB3, CCDC192,
RPL12P40, RAP2B, CHP1, RP11-793K1.1, FTLP5, TFEB, FOS, GPATCH8, DCAF4, ZBED6, RGPD5, IYD, AC092155.1, PHAF1, RPS7P12, TAS2R4, RP11-157K17.5, FAM86HP, HSPA8P20, AC092570.4, HBP1, SDAD1P1, SMPD4P1, ASS1P5, PXK,
RNF150, CTTN, SBF2, CDK4P1, RP11-9J18.1, ANKRD36, SLAMF6, SDCBPP2, RP11-337C18.4, LYL1, DDX5, EEF1A1P19, F2RL3, FKBP1C, RP11-439L8.2, ZNF347, RPL7AP57, CH17-13I23.1, EEF1A1P14, RPL23AP41, IRAK4, CBFA2T2, SEC31A, SH2D6, ARID5B,
GPX1P1, RP5-1022E24.6, UBAP1L, RPL21P7, RP13-130D24.1, ZFP90, AC007325.1, ZNF559, AC144530.1, TP53BP1, SNX22, PDE6C, SLC27A1, ASS1P11, RPS7P5, CTD-2270N23.1, RPL21P129, FTLP2, RP11-8L18.2, CCT7P1, AP000347.2, EIF3KP3, FTLP3, RPL7P59, TNRC6B,
APOA2, SDCBP, ARL17B, FNIP1, FAM114A1, RP11-133K1.1, ZNF442, SRGAP2, CNP, RP13-235E23.1, GTF2IRD2P1, RP11-209A2.1, RP11-177B4.1, GAPDHP2, RP11-321N4.5, NBPF10, RPL21P106, SLC39A9, RP11-17E4.1, RPS16P9, PTEN, PIP4K2A, ZNF785, RP11-452K12.6, EEF1A1P8,
RPL3P6, RP11-153I24.5, STRN3, ZC4H2, RP11-390P2.2, ABCA1, ARL6, SEC22B, PDXDC2P, TCF12, SLC14A2, ZNF621, FAM185BP, PROX2, NFKBIZ, GAPDHP38, LILRA2, CH17-264B6.4, IQCH, TAPBP, BLID, RP11-484D4.3, ATRX, PLEKHM1P1, CRISPLD2,
TCAM1P, ORAI3, DHRS3, STOM, RP11-33I11.3, ZNF497, MTHFR, FYCO1, HSPA8P18, RPL17P1, FTL, CTA-313A17.3, SOCS2, CTD-2063L20.1, BUB3P1, RP11-51L5.7, SLC35A1, AC006445.7, SUPV3L1, SLC2A5, EEF1A1P2, RPL7P6, SNTB2, RPL11P5, RP11-129H15.1,
AC063976.7, MRPS36P1, RPL3P1, SERPINA10, ENPP6, LRCH3, RP3-486D24.1, RP11-553P9.1, RP11-7G12.1, CTD-2554C21.2, EEF1A1P38, CAGE1, RPSAP63, SMAD9, PHKG1, C6orf163, RPL23AP43, FBXO24, RPL17P50, RP11-745A24.2, DPYSL2, CTCFL, HAUS6P1, RPS26P55, GAPDHP72,
SCAF11, HNRNPH1P2, DHX58, AC007899.3, AC004980.9, CTC-543D15.1, SPDYE16, NPM1P51, RP4-725G10.3, RBMS3, RP11-252A24.2, GADL1, EEF1A1P25, SLC25A42, NAP1L1P2, RICTOR, RP1-27O5.3, RP11-648O15.1, GPX1P2, RPL21P126, NBPF12, RRAGB, ATP2B4, CFAP300, CEP350,
TMEM263, CSNK1A1, IGF1R, RP5-1158E12.2, RP11-288E14.2, BDH2, TOR1AIP2, RP6-218J18.2, VDAC1P7, SLA2, SPCS2P4, LDHBP2, FARP1, RPL3P12, PTGR1, UBBP3, MTND2P38, MTCO3P21, RPL12P8, PRPF18, CLEC4C, DOCK1, RP11-346C16.1, RP11-89K11.1, NPM1P34,
REV3L, CD44, RPL21P2, RP11-488L18.1, TPTE2P6, LRRC37A13P, FAM193A, EEF1A1P29, RUFY3, AC008072.1, EEF1GP2, FAM3B, RP11-175P19.2, COX7A1, MPV17L, FBXW12, LAP3P2, H2BC20P, SMG1P1, CEACAMP10, AC010886.2, NIBAN3, NBPF14, SAR1A, NAGPA
